regulation of oviposition (GO:0046662)
Caenorhabditis elegans, WormEnrichr library GO Biological Process 2018

Set type: genes annotated to a Gene Ontology biological process

Genes (72):
toca-2 wve-1 lev-1 flp-17 gex-3 eat-16 gpb-2 tph-1 ser-5 unc-63 wsp-1 lap-1 unc-13 scpl-1 egl-4 unc-119 egl-6 nfi-1 rund-1 dgk-1 cln-3.1 egl-30 ced-3 kcnl-2 stn-1
lin-44 cav-1 mig-32 egl-17 unc-29 goa-1 Y67D8C.9 tsp-12 toca-1 ncr-1 lnp-1 gex-2 unc-108 unc-38 mtm-3 eipr-1 cln-3.3 aff-1 cav-2 egl-8 nsy-1 egl-3 flp-10 daf-25 T12E12.6
T16G12.1 dbt-1 hlh-3 irk-1 unc-103 tsp-14 sek-1 dyc-1 swsn-1 pam-1 flp-1 cln-3.2 sem-2 nlp-7 egl-10 ced-9 pde-2 csp-3 ebax-1 gpb-1 spr-2 cup-4
